Organism: Homo sapiens
Source: Human Phenotype Ontology gene annotations

Genes with this phenotype in their diseases (103):
- GABRG2 (gamma-aminobutyric acid type A receptor subunit gamma2): developmental and epileptic encephalopathy, 74 (OMIM:618396, 2/8); Genetic epilepsy with febrile seizure plus (ORPHA:36387, occasional)
- RUSC2 (RUN and SH3 domain containing 2): intellectual developmental disorder, autosomal recessive 61 (OMIM:617773, 1/3)
- GNAO1 (G protein subunit alpha o1): Early infantile developmental and epileptic encephalopathy (ORPHA:1934, occasional)
- GABRD (gamma-aminobutyric acid type A receptor subunit delta): Genetic epilepsy with febrile seizure plus (ORPHA:36387, occasional)
- ATP6AP2 (ATPase H+ transporting accessory protein 2): X-linked intellectual disability, Hedera type (ORPHA:93952, frequent)
- EPM2A (EPM2A glucan phosphatase, laforin): Lafora disease (ORPHA:501, occasional)
- DYRK1A (dual specificity tyrosine phosphorylation regulated kinase 1A): DYRK1A-related intellectual disability syndrome due to 21q22.13q22.2 microdeletion (ORPHA:268261, occasional)
- GAMT (guanidinoacetate N-methyltransferase): Guanidinoacetate methyltransferase deficiency (ORPHA:382, occasional); guanidinoacetate methyltransferase deficiency (OMIM:612736, 2/5)
- NHLRC1 (NHL repeat containing E3 ubiquitin protein ligase 1): Lafora disease (ORPHA:501, occasional); Lafora disease 2 (OMIM:620681, 2/22)
- PIGP (phosphatidylinositol glycan anchor biosynthesis class P): Early infantile developmental and epileptic encephalopathy (ORPHA:1934, occasional)
- ALDH4A1 (aldehyde dehydrogenase 4 family member A1): Hyperprolinemia type 2 (ORPHA:79101, occasional)
- ALG13 (ALG13 UDP-N-acetylglucosaminyltransferase subunit): developmental and epileptic encephalopathy, 36 (OMIM:300884, 1/2)
- CPA6 (carboxypeptidase A6): Genetic epilepsy with febrile seizure plus (ORPHA:36387, occasional)
- EHMT1 (euchromatic histone lysine methyltransferase 1): Kleefstra syndrome 1 (OMIM:610253, 2/117)
- CTNNA2 (catenin alpha 2): cortical dysplasia, complex, with other brain malformations 9 (OMIM:618174, 6/7)
- GRIN1 (glutamate ionotropic receptor NMDA type subunit 1): Early infantile developmental and epileptic encephalopathy (ORPHA:1934, occasional); Bilateral generalized polymicrogyria (ORPHA:208447, occasional)
- GNB1 (G protein subunit beta 1): intellectual developmental disorder, autosomal dominant 42 (OMIM:616973, 1/13)
- MAPK10 (mitogen-activated protein kinase 10): Lennox-Gastaut syndrome (ORPHA:2382, frequent)
- ATP6V0C (ATPase H+ transporting V0 subunit c): epilepsy, early-onset, 3, with or without developmental delay (OMIM:620465, 6/6)
- COX8A (cytochrome c oxidase subunit 8A): mitochondrial complex IV deficiency, nuclear type 15 (OMIM:619059, 1/1)
- MAST3 (microtubule associated serine/threonine kinase 3): developmental and epileptic encephalopathy 108 (OMIM:620115, 5/11)
- HNRNPU (heterogeneous nuclear ribonucleoprotein U): developmental and epileptic encephalopathy, 54 (OMIM:617391, 1/1)
- MTHFS (methenyltetrahydrofolate synthetase): neurodevelopmental disorder with microcephaly, epilepsy, and hypomyelination (OMIM:618367, 1/2)
- STXBP1 (syntaxin binding protein 1): STXBP1-related developmental and epileptic encephalopathy (ORPHA:599373, occasional)
- CAMK2B (calcium/calmodulin dependent protein kinase II beta): intellectual developmental disorder, autosomal dominant 54 (OMIM:617799, 1/10)
- SIK1 (salt inducible kinase 1): Early infantile developmental and epileptic encephalopathy (ORPHA:1934, occasional)
- AP2M1 (adaptor related protein complex 2 subunit mu 1): intellectual developmental disorder 60 with seizures (OMIM:618587, 2/4); Epilepsy with myoclonic-atonic seizures (ORPHA:1942, frequent)
- AKT3 (AKT serine/threonine kinase 3): Hemimegalencephaly (ORPHA:99802, occasional)
- RNU2-2 (RNA, U2 small nuclear 2): developmental and epileptic encephalopathy 119 (OMIM:621304, 3/6)
- ADGRV1 (adhesion G protein-coupled receptor V1): febrile seizures, familial, 4 (OMIM:604352); Genetic epilepsy with febrile seizure plus (ORPHA:36387, occasional)
- ALDH7A1 (aldehyde dehydrogenase 7 family member A1): Pyridoxine-dependent-developmental and epileptic encephalopathy (ORPHA:3006, occasional)
- KCNA1 (potassium voltage-gated channel subfamily A member 1): Early infantile developmental and epileptic encephalopathy (ORPHA:1934, occasional)
- SLC32A1 (solute carrier family 32 member 1): developmental and epileptic encephalopathy 114 (OMIM:620774, 2/4); Early infantile developmental and epileptic encephalopathy (ORPHA:1934, occasional); Genetic epilepsy with febrile seizure plus (ORPHA:36387, occasional)
- GRIN2A (glutamate ionotropic receptor NMDA type subunit 2A): epilepsy, focal, with speech disorder and with or without impaired intellectual development (OMIM:245570, 1/33); Developmental and epileptic encephalopathy with spike-wave activation in sleep (ORPHA:725, occasional)
- DOCK7 (dedicator of cytokinesis 7): Early-onset epileptic encephalopathy-cortical blindness-intellectual disability-facial dysmorphism syndrome (ORPHA:411986, occasional); developmental and epileptic encephalopathy, 23 (OMIM:615859, 1/3)
- KCNB1 (potassium voltage-gated channel subfamily B member 1): developmental and epileptic encephalopathy, 26 (OMIM:616056, 3/3)
- RHOBTB2 (Rho related BTB domain containing 2): Early infantile developmental and epileptic encephalopathy (ORPHA:1934, occasional)
- GABRA1 (gamma-aminobutyric acid type A receptor subunit alpha1): developmental and epileptic encephalopathy, 19 (OMIM:615744, 2/4)
- ST3GAL3 (ST3 beta-galactoside alpha-2,3-sialyltransferase 3): developmental and epileptic encephalopathy, 15 (OMIM:615006, 2/4)
- ARX (aristaless related homeobox): Early infantile developmental and epileptic encephalopathy (ORPHA:1934, occasional)
- PIGQ (phosphatidylinositol glycan anchor biosynthesis class Q): Early infantile developmental and epileptic encephalopathy (ORPHA:1934, occasional)
- IQSEC2 (IQ motif and Sec7 domain ArfGEF 2): intellectual developmental disorder, X-linked 1 (OMIM:309530, 1/1)
- POLR1A (RNA polymerase I subunit A): acrofacial dysostosis Cincinnati type (OMIM:616462, 1/1)
- ASAH1 (N-acylsphingosine amidohydrolase 1): Spinal muscular atrophy-progressive myoclonic epilepsy syndrome (ORPHA:2590, frequent)
- HCN2 (hyperpolarization activated cyclic nucleotide gated potassium and sodium channel 2): familial febrile seizures 2 (OMIM:602477)
- DPM1 (dolichyl-phosphate mannosyltransferase subunit 1, catalytic): DPM1-CDG (ORPHA:79322, occasional)
- MDGA2 (MAM domain containing glycosylphosphatidylinositol anchor 2): developmental and epileptic encephalopathy 122 (OMIM:621608, 1/7)
- PLPBP (pyridoxal phosphate binding protein): Pyridoxine-dependent-developmental and epileptic encephalopathy (ORPHA:3006, occasional)
- NGLY1 (N-glycanase 1): Alacrimia-choreoathetosis-liver dysfunction syndrome (ORPHA:404454, occasional)
- CRELD1 (CRELD disulfide isomerase 1): Jeffries-Lakhani neurodevelopmental syndrome (OMIM:620771, 3/18)
- ARFGEF1 (ARF guanine nucleotide exchange factor 1): developmental delay, impaired speech, and behavioral abnormalities, with or without seizures (OMIM:619964, 1/1)
- TRIM8 (tripartite motif containing 8): Early infantile developmental and epileptic encephalopathy (ORPHA:1934, occasional)
- CHD2 (chromodomain helicase DNA binding protein 2): developmental and epileptic encephalopathy 94 (OMIM:615369, 3/6); Epilepsy with myoclonic-atonic seizures (ORPHA:1942, frequent); Lennox-Gastaut syndrome (ORPHA:2382, frequent)
- SCN2A (sodium voltage-gated channel alpha subunit 2): Early infantile developmental and epileptic encephalopathy (ORPHA:1934, occasional); Genetic epilepsy with febrile seizure plus (ORPHA:36387, occasional)
- SYNGAP1 (synaptic Ras GTPase activating protein 1): Epilepsy with myoclonic-atonic seizures (ORPHA:1942, frequent)
- CSNK2A1 (casein kinase 2 alpha 1): Okur-Chung neurodevelopmental syndrome (OMIM:617062, 1/5)
- FAM177A1 (family with sequence similarity 177 member A1): neurodevelopmental disorder with white matter abnormalities and gait disturbance (OMIM:621152, 1/3)
- GNB2 (G protein subunit beta 2): neurodevelopmental disorder with hypotonia and dysmorphic facies (OMIM:619503, 1/12)
- GRM7 (glutamate metabotropic receptor 7): Early infantile developmental and epileptic encephalopathy (ORPHA:1934, occasional)
- KLHL20 (kelch like family member 20): neurodevelopmental disorder with early-onset seizures, facial dysmorphism, and behavioral abnormalities (OMIM:621390, 2/2)
- PIGM (phosphatidylinositol glycan anchor biosynthesis class M): hypercoagulability syndrome due to glycosylphosphatidylinositol deficiency (OMIM:610293, 1/3)
- LGI1 (leucine rich glioma inactivated 1): Early infantile developmental and epileptic encephalopathy (ORPHA:1934, occasional)
- CUX2 (cut like homeobox 2): developmental and epileptic encephalopathy, 67 (OMIM:618141, 1/9); Lennox-Gastaut syndrome (ORPHA:2382, frequent)
- RPS6KA3 (ribosomal protein S6 kinase A3): Coffin-Lowry syndrome (ORPHA:192, occasional)
- DOHH (deoxyhypusine hydroxylase): neurodevelopmental disorder with microcephaly, cerebral atrophy, and visual impairment (OMIM:620066, 1/5)
- ACBD6 (acyl-CoA binding domain containing 6): neurodevelopmental disorder with progressive movement abnormalities (OMIM:620785, 1/37)
- PNKP (polynucleotide kinase 3'-phosphatase): Early infantile developmental and epileptic encephalopathy (ORPHA:1934, occasional)
- FZR1 (fizzy and cell division cycle 20 related 1): developmental and epileptic encephalopathy 109 (OMIM:620145, 2/3)
- STX1B (syntaxin 1B): generalized epilepsy with febrile seizures plus, type 9 (OMIM:616172, 3/29); Genetic epilepsy with febrile seizure plus (ORPHA:36387, occasional)
- GABRB3 (gamma-aminobutyric acid type A receptor subunit beta3): developmental and epileptic encephalopathy, 43 (OMIM:617113, 2/4); Lennox-Gastaut syndrome (ORPHA:2382, frequent)
- GRIK2 (glutamate ionotropic receptor kainate type subunit 2): intellectual developmental disorder, autosomal recessive 6 (OMIM:611092, 2/2)
- SCN1A (sodium voltage-gated channel alpha subunit 1): developmental and epileptic encephalopathy, 6A (OMIM:607208); generalized epilepsy with febrile seizures plus, type 2 (OMIM:604403); Epilepsy with myoclonic-atonic seizures (ORPHA:1942, frequent); 2 more
- SLC25A22 (solute carrier family 25 member 22): Early infantile developmental and epileptic encephalopathy (ORPHA:1934, occasional)
- GPAA1 (glycosylphosphatidylinositol anchor attachment 1): glycosylphosphatidylinositol biosynthesis defect 15 (OMIM:617810, 2/10)
- DMXL2 (Dmx like 2): Early infantile developmental and epileptic encephalopathy (ORPHA:1934, occasional)
- HCN1 (hyperpolarization activated cyclic nucleotide gated potassium channel 1): Genetic epilepsy with febrile seizure plus (ORPHA:36387, occasional)
- PAFAH1B1 (platelet activating factor acetylhydrolase 1b regulatory subunit 1): Lissencephaly due to LIS1 mutation (ORPHA:95232, occasional)
- PRICKLE1 (prickle planar cell polarity protein 1): epilepsy, progressive myoclonic, 1B (OMIM:612437)
- SLC6A1 (solute carrier family 6 member 1): epilepsy with myoclonic atonic seizures (OMIM:616421, 5/8); Epilepsy with myoclonic-atonic seizures (ORPHA:1942, frequent)
- FGF13 (fibroblast growth factor 13): Genetic epilepsy with febrile seizure plus (ORPHA:36387, occasional)
- SCN1B (sodium voltage-gated channel beta subunit 1): generalized epilepsy with febrile seizures plus, type 1 (OMIM:604233); Early infantile developmental and epileptic encephalopathy (ORPHA:1934, occasional); Genetic epilepsy with febrile seizure plus (ORPHA:36387, occasional)
- SPTAN1 (spectrin alpha, non-erythrocytic 1): DEVELOPMENTAL DELAY WITH OR WITHOUT EPILEPSY (OMIM:620540, 1/21)
- BAIAP2 (BAR/IMD domain containing adaptor protein 2): developmental and epileptic encephalopathy 120 (OMIM:621468, 2/2)
- NEUROD2 (neuronal differentiation 2): Early infantile developmental and epileptic encephalopathy (ORPHA:1934, occasional)
- CNTNAP2 (contactin associated protein 2): cortical dysplasia-focal epilepsy syndrome (OMIM:610042, 2/38)
- CASK (calcium/calmodulin dependent serine protein kinase): Early infantile developmental and epileptic encephalopathy (ORPHA:1934, occasional)
- PRMT7 (protein arginine methyltransferase 7): short stature-brachydactyly-obesity-global developmental delay syndrome (OMIM:617157, 1/1)
- MTOR (mechanistic target of rapamycin kinase): Hemimegalencephaly (ORPHA:99802, occasional)
- CACNA1A (calcium voltage-gated channel subunit alpha1 A): Lennox-Gastaut syndrome (ORPHA:2382, frequent)
- KCNC2 (potassium voltage-gated channel subfamily C member 2): developmental and epileptic encephalopathy 103 (OMIM:619913, 1/8)
- ADGRG1 (adhesion G protein-coupled receptor G1): Bilateral frontoparietal polymicrogyria (ORPHA:101070, occasional)
- PCDH19 (protocadherin 19): developmental and epileptic encephalopathy, 9 (OMIM:300088, 1/3); PCDH19 clustering epilepsy (ORPHA:714652, occasional)
- CEP85L (centrosomal protein 85L): lissencephaly 10 (OMIM:618873, 4/12)
- SCN9A (sodium voltage-gated channel alpha subunit 9): Genetic epilepsy with febrile seizure plus (ORPHA:36387, occasional)
- SLC2A1 (solute carrier family 2 member 1): Epilepsy with myoclonic-atonic seizures (ORPHA:1942, frequent)
- PHGDH (phosphoglycerate dehydrogenase): 3-phosphoglycerate dehydrogenase deficiency, infantile/juvenile form (ORPHA:79351, occasional)
- CDKL5 (cyclin dependent kinase like 5): Early infantile developmental and epileptic encephalopathy (ORPHA:1934, occasional)
- PIK3CA (phosphatidylinositol-4,5-bisphosphate 3-kinase catalytic subunit alpha): Hemimegalencephaly (ORPHA:99802, occasional)
- CACNA1E (calcium voltage-gated channel subunit alpha1 E): Early infantile developmental and epileptic encephalopathy (ORPHA:1934, occasional)
- GOSR2 (golgi SNAP receptor complex member 2): progressive myoclonic epilepsy type 6 (OMIM:614018, 3/6)
- PRRT2 (proline rich transmembrane protein 2): Genetic epilepsy with febrile seizure plus (ORPHA:36387, occasional)
- NEXMIF (neurite extension and migration factor): X-linked intellectual disability, Cantagrel type (OMIM:300912, 2/8); Epilepsy with myoclonic-atonic seizures (ORPHA:1942, frequent)
- DNM1 (dynamin 1): developmental and epileptic encephalopathy, 31A (OMIM:616346, 2/10); Lennox-Gastaut syndrome (ORPHA:2382, frequent)

Phenotype: Atonic seizure
Atonic seizure is a type of motor seizure characterized by a sudden loss or diminution of muscle tone without apparent preceding myoclonic or tonic event lasting about 1 to 2 seconds, involving head, trunk, jaw, or limb musculature.
Identifier: HP:0010819
Synonyms: Astatic seizure; Astatic seizures; Atonic seizures; Drop attacks; Drop seizures; Hypotonic seizure
Parent terms: is a Motor seizure
